Compounds and their targets, DGIdb
Organism: Homo sapiens
Each line gives the genes, then the name.

TSHR (DTC) -> GNF-PF-4157
TSHR (DTC) -> GNF-PF-2686
TSHR (DTC); EHMT2 (DTC) -> GNF-PF-4097
TSHR (DTC); KCNH2 (DTC); CYP2D6 (DTC) -> PNU-37883
TSHR (agonist; ChEMBL, GuideToPharmacology, TEND, TTD, TdgClinicalTrial); GALP (NCI); FSHR (PharmGKB) -> THYROTROPIN ALFA
TSHR (agonist; GuideToPharmacology) -> [125I]TSH (HUMAN)
TSHR (agonist; GuideToPharmacology) -> COMPOUND 8B [PMID: 22408719]
TSLP (inhibitor; ChEMBL) -> AMG-157
TSLP (inhibitor; ChEMBL, TTD) -> TEZEPELUMAB
TSPO (TEND, TTD, TdgClinicalTrial) -> CHLORMEZANONE
TSPO (TTD) -> Tricyclic indole compound 1
TSPO (TTD) -> Tricyclic indole compound 14
TSPO (TTD) -> Tricyclic indole compound 3
TSPO (TTD) -> Benzothiazepine analog 1
TSPO (TTD) -> Benzothiazepine analog 5
TSPO (TTD) -> Benzothiazepine analog 8
TSPO (TTD) -> Benzoxazepine analog 1
TSPO (TTD) -> Bidentate pyrazolopyrimidine acetamide analog 2
TSPO (TTD) -> Imidazo[1,2-b]pyridazine acetamide derivative 6
TSPO (TTD) -> Indole-based analog 10
TSPO (TTD) -> Indole-based analog 9
TSPO (TTD) -> Imidazopyridine acetamide analog 4
TSPO (TTD) -> Iodophenyl-N-methyl-N-fluoroalkyl-3-isoquinoline carboxamide derivative 3
TSPO (TTD) -> Isoquinoline carboxamide derivative 1
TSPO (TTD) -> PMID27607364-Compound-59
TSPO (TTD) -> PMID27607364-Compound-60
TSPO (TTD) -> PMID27607364-Compound-62
TSPO (TTD) -> PMID27607364-Compound-65
TSPO (TTD) -> Pyrazolopyrimidine acetamide analog 2
TSPO (TTD) -> Quinazoline derivative 5
TSPO (TTD) -> Quinazoline derivative 7
TSPO (TTD) -> Quinoline carboxamide derivative 10
TSPO (TTD) -> Quinoline carboxamide derivative 4
TSPO (TTD) -> BAY-85-8102
TSPO (TTD) -> PMID27599163-Compound-77
TSPO (TTD) -> Tricyclic indole compound 11
TSPO (TTD) -> Benzothiazepine analog 2
TSPO (TTD) -> Benzothiazepine analog 3
TSPO (TTD) -> Benzothiazepine analog 4
TSPO (TTD) -> Benzothiazepine analog 9
